# GO0006266 dna ligation

Organism: Homo sapiens
Source: miEAA, miRWalk GO mature

microRNAs (25):
hsa-miR-423-3p hsa-miR-7-5p hsa-miR-100-5p hsa-miR-766-3p hsa-miR-324-3p hsa-miR-221-3p hsa-miR-941 hsa-miR-132-3p hsa-miR-708-5p hsa-miR-186-5p hsa-miR-181b-5p hsa-miR-193b-3p hsa-miR-16-5p hsa-miR-671-5p hsa-miR-1226-3p hsa-miR-484 hsa-miR-326 hsa-miR-128-3p hsa-miR-181d-5p hsa-miR-877-3p hsa-miR-342-3p hsa-miR-505-3p hsa-miR-615-3p hsa-miR-26b-5p hsa-miR-21-5p
